Organism: Canis lupus familiaris
Source: Gene Ontology annotations
Aspect: cellular component
Evidence codes: IBA biological aspect of ancestor; IEA electronic annotation

Genes annotated directly (1):
- PIGV (phosphatidylinositol glycan anchor biosynthesis class V): part of, IBA; IEA

Further genes annotated to more specific terms (5):
- DPM2
- DPM1
- PIGM (phosphatidylinositol glycan anchor biosynthesis class M)
- POMT1 (protein O-mannosyltransferase 1)
- POMT2 (protein O-mannosyltransferase 2)

GO term: mannosyltransferase complex
A complex that possesses mannosyltransferase activity.
Identifier: GO:0031501
Parent terms: is a intracellular protein-containing complex; is a transferase complex
Child terms with annotated genes: dolichyl-phosphate-mannose-protein mannosyltransferase complex (2); dolichol-phosphate-mannose synthase complex (2); glycosylphosphatidylinositol-mannosyltransferase I complex (1)
